# 20158880-ST-a

Organism: Homo sapiens
Source: Harmonizome dataset GeneSigDB Published Gene Signatures
Set type: PubMedID
Association: gene-PubMedID associations by PubMedID of publication reporting gene signature
Measurement: association by data aggregation

Genes (9):
- FOXN1 (forkhead box N1)
- IFT20 (intraflagellar transport 20)
- POLDIP2 (DNA polymerase delta interacting protein 2)
- SARM1 (sterile alpha and TIR motif containing 1)
- SLC13A2 (solute carrier family 13 member 2)
- TMEM97 (transmembrane protein 97)
- TNFAIP1 (TNF alpha induced protein 1)
- VMA12 (vacuolar ATPase assembly factor VMA12)
- VTN (vitronectin)

Study: PMID:20158880
Link: http://genesigdb.org/genesigdb/signaturedetail.jsp?signatureId=20158880-ST-a
